# Conduct Disorder

Organism: Homo sapiens
Source: Harmonizome dataset CTD Gene-Disease Associations
Set type: disease
Association: gene-disease associations by manual literature curation
Measurement: association by literature curation

A specific developmental disorder marked by a pattern of repetitive behavior wherein the rights of others or social norms are violated. (Human Disease Ontology, DOID_12995)

Genes (191):
BDNF, FOS, PRL, DRD2, KCNH2, EGR1, TH, CAT, CYP3A4, SLC22A2, MAPK1, HTR2C, CAMK4, WIPI1, FOSB, MAPK8, FNDC4, SOD1, HTR2A, GSTP1, SCD, GDPD3, DUSP1, NPY, NUPR1,
INHBE, CYP2D6, TNF, CDK5, NTRK2, GAD1, JUN, GRIN2A, SLC2A3, TAGLN, SERPINA3, DEPP1, GRIA2, CASP3, HOMER1, MAOB, FAS, FABP1, CRH, RELA, DRD1, MAOA, GAL, GRIA1, ARC,
HMGCS1, MAPK3, CREB1, IL6, BAX, CTNNB1, NFKB1, SLC6A4, LDLR, INHA, JUNB, GOT2, BCL2, GSTM1, NR0B2, DCLK1, OGG1, CAMK2B, PENK, TAC1, HTR1A, SLC6A3, ASNS, CCND3, EGR3,
CCND1, SOD2, CTSK, ENO1, NGFR, SLC17A6, GRIK2, SLC18A2, AKT1, BCL2L1, GFAP, CYP1A2, CAMK2A, NR4A1, GAP43, ATP5F1B, NR3C1, AP1S1, ATP6V1B2, CXCL8, GNA12, FSHB, MAP2K1, LSS, CYP2C19,
GJA1, FGF2, MBP, GRIN2B, GSK3A, IL1A, SREBF1, HPN, ADORA1, EGR2, ABCG2, TP53, HMOX1, GABRA1, PRKCE, DRD4, GAD2, SNAP25, APEX1, HMGCR, DUSP6, GNAI2, ASAH1, STAT6, RELN,
OPRM1, IFNG, SREBF2, CNR1, SNCA, GSK3B, ACTB, PIR, CASP7, FKBP4, RGS4, ABCB1, SLC1A3, LITAF, MAP1A, NFE2L2, TIPARP, HPCAL4, PPP1R1B, EZR, GRIK5, PHGDH, SLC22A3, HSPA8, CXCL5,
GAPDH, ATP1A1, SLC1A2, NOS2, DRD3, CEBPB, ARG2, VEGFA, ADIPOQ, PDE4A, EEF2, PGK1, CHGA, SYN2, CDK4, NRG1, OXT, UBA52, TIMM10B, CASP4, HSPA1A, NR4A2, SERPINI1, ARRB1, GSR,
ST13, TGFBR2, CALR, ATP2A2, CACNA2D1, PLA2G4A, RGS2, GRIN1, NPY1R, ACSL6, ATF3, AANAT, PRKCB, CD177, CDKN1A, PTGS2

Link: http://ctdbase.org/detail.go?type=disease&acc=MESH:D019955
